GO term: negative regulation of alpha-beta T cell proliferation
Species: Canis lupus familiaris
Database: Gene Ontology annotations
Description: Any process that stops, prevents, or reduces the frequency, rate or extent of alpha-beta T cell proliferation.
Identifier: GO:0046642
Synonyms: down regulation of alpha-beta T cell proliferation; down-regulation of alpha-beta T cell proliferation; downregulation of alpha-beta T cell proliferation; negative regulation of alpha-beta T lymphocyte proliferation; negative regulation of alpha-beta T-cell proliferation; negative regulation of alpha-beta T-lymphocyte proliferation
Parent terms: is a negative regulation of T cell proliferation; is a negative regulation of alpha-beta T cell activation; is a regulation of alpha-beta T cell proliferation
Regulates: negatively regulates alpha-beta T cell proliferation
Child terms with annotated genes: negative regulation of NK T cell proliferation (1); negative regulation of CD4-positive, alpha-beta T cell proliferation (5); negative regulation of CD8-positive, alpha-beta T cell proliferation (1)
Aspect: biological process
Evidence codes: IBA biological aspect of ancestor; IEA electronic annotation

Genes annotated directly (1):
- TNFRSF14 (TNF receptor superfamily member 14): involved in, IBA; IEA

Further genes annotated to more specific terms (6):
LGALS9 LOC106559612 LOC119875990 LOC484314 VSIR ZBTB7B
